# Hermansky-Pudlak syndrome 4

Organism: Xenopus laevis
Source: Alliance of Genome Resources disease annotations
Evidence codes: IEA electronic annotation

A Hermansky-Pudlak syndrome that has material basis in homozygous or compound heterozygous mutation in the HPS4 gene on chromosome 22q12.1.

Associated genes (1):
- hps4.L (HPS4, biogenesis of lysosomal organelles complex 3 subunit 2 L homeolog): implicated via orthology, IEA based on HPS4 (Hsa)

Identifier: DOID:0060542
Synonyms: HPS4; HPS4-RELATED CONDITION
Parent terms: is a Hermansky-Pudlak syndrome
